GO term: isopentenyl diphosphate biosynthetic process, mevalonate pathway
Species: Gallus gallus
Database: Gene Ontology annotations
Description: The chemical reactions and pathways resulting in the formation of isopentenyl diphosphate, via the intermediate mevalonate. This pathway converts acetate, in the form of acetyl-CoA, to isopentenyl diphosphate (IPP), the fundamental unit in isoprenoid biosynthesis, through a series of mevalonate intermediates.
Identifier: GO:0019287
Synonyms: Ac-MVA pathway; acetate-mevalonate pathway; isopentenyl diphosphate anabolism, mevalonate pathway; isopentenyl diphosphate biosynthetic process via mevalonate; isopentenyl diphosphate formation, mevalonate pathway; isopentenyl diphosphate synthesis, mevalonate pathway
Parent terms: is a acetyl-CoA metabolic process; is a isopentenyl diphosphate biosynthetic process
Aspect: biological process
Evidence codes: IBA biological aspect of ancestor; IEA electronic annotation

Genes annotated directly (4):
- MVD (mevalonate diphosphate decarboxylase): involved in, IEA
- MVK (mevalonate kinase): involved in, IBA; IEA
- HMGCS1 (3-hydroxy-3-methylglutaryl-CoA synthase 1): involved in, IEA
- PMVK (phosphomevalonate kinase): involved in, IBA
